Organism: Candida tropicalis MYA-3404
Source: Gene Ontology annotations
Aspect: biological process
Evidence codes: IEA electronic annotation

Genes annotated directly (1):
- CDC15 (serine/threonine protein kinase): acts upstream of or within, IEA

Further genes annotated to more specific terms (12):
- RAX2 (Rax2p)
- SEC15 (Rab GTPase-binding exocyst subunit)
- SPA2 (Spa2p)
- TPD3 (protein phosphatase 2A structural subunit)
- CRZ1 (DNA-binding transcription factor)
- BNI1 (formin)
- CHT3 (Cht3p)
- MYO5 (myosin 5)
- RSR1 (Ras family GTPase)
- PPH21 (phosphoprotein phosphatase 2A catalytic subunit)
- BUD2 (Bud2p)
- INT1 (Int1p)

GO term: mitotic cytokinesis
A cell cycle process that results in the division of the cytoplasm of a cell after mitosis, resulting in the separation of the original cell into two daughter cells.
Identifier: GO:0000281
Synonyms: cytokinesis after mitosis
Parent terms: is a cytoskeleton-dependent cytokinesis; is a mitotic cell cycle process
Child terms with annotated genes: cellular bud site selection (10); cellular bud neck septin ring organization (2)
